Compound: dexibuprofen
Species: Homo sapiens
Database: DrugCentral

Targets (4):
- AKR1C2 (aldo-keto reductase family 1 member C2): pIC50 4.37; enzyme
- AKR1C3 (aldo-keto reductase family 1 member C3): pIC50 4.49; enzyme
- PTGS1 (prostaglandin-endoperoxide synthase 1): pIC50 7.01; enzyme
- PTGS2 (prostaglandin-endoperoxide synthase 2): pIC50 6.14; enzyme
